Organism: Homo sapiens
Source: Enrichr library Reactome 2022
Set type: genes taking part in a curated pathway
Resource: https://reactome.org/download-data

Genes (28):
KLRC2, B2M, RNASE1, KLRD1, TYROBP, SHC1, LCP2, PIK3R2, PLCG1, TREM2, PIK3CA, BTK, VAV2, FYN, GRB2, NRAS, LCK, PLCG2, SYK, KLRK1, VAV3, HRAS, GRAP2, PIK3R1, SPNS1,
PIK3CB, HLA-E, SOS1

Gene set: DAP12 Signaling R-HSA-2424491
